Organism: Dictyostelium discoideum
Source: Gene Ontology annotations
Aspect: molecular function
Evidence codes: IBA biological aspect of ancestor; IDA direct assay; IEA electronic annotation; IPI physical interaction; ISS sequence or structural similarity; TAS traceable author statement

Genes annotated directly (11):
- DDB_G0284167 (RNA recognition motif-containing protein RRM): enables, IPI with RNAcentral:URS00003BBFC7_352472 PMID:21941123; IEA; IBA
- DDB_G0289453 (LSM domain-containing protein): contributes to, IBA | enables, IEA
- dhx9 (ATP-dependent RNA helicase): enables, IBA; IEA
- hcpA (HP1-like protein): enables, IDA PMID:17391056
- hcpB (HP1-like protein): enables, IDA PMID:17391056
- lsm3 (LSM domain-containing protein): contributes to, IBA | enables, IEA; ISS
- lsm5 (LSM domain-containing protein): contributes to, IBA | enables, IEA; ISS
- lsm7 (LSM domain-containing protein): contributes to, IBA | enables, IEA; ISS
- nosip (hypothetical protein): enables, TAS (has input UniProtKB:Q9Y314) PMID:22658674
- rnpA (RNA recognition motif-containing protein RRM): enables, IEA; IBA; ISS PMID:15075287
- snrpG (LSM domain-containing protein): contributes to, IBA | enables, IEA

Genes annotated directly: enables, IBA (76):
aqr, ascc3, ascc3l, aspS1, aspS2, bms1l, bxdc2, cpsf3, cwc15-1, cwc15-2, DDB_G0268212, DDB_G0268660, DDB_G0268662, DDB_G0268678, DDB_G0268914, DDB_G0268924, DDB_G0269312, DDB_G0271396, DDB_G0271832, DDB_G0272294, DDB_G0272953, DDB_G0272997, DDB_G0274399, DDB_G0274483, DDB_G0274777,
DDB_G0274915, DDB_G0275847, DDB_G0278331, DDB_G0278761, DDB_G0279755, DDB_G0281243, DDB_G0281261, DDB_G0283313, DDB_G0284053, DDB_G0284153, DDB_G0284817, DDB_G0284837, DDB_G0285243, DDB_G0286131, DDB_G0286361, DDB_G0286641, DDB_G0289529, DDB_G0290425, DDB_G0291328, DDB_G0292882, DDB_G0293596, DDB_G0293636, dhx15, dhx16, dhx35,
dhx37, dhx57, dhx8, drpp25, drpp30, eIF1, eIF3s2, helD, hisS, nog1, nup98, prp40, rae1, rpl11, rpl13, rpl22, rpl22a, rpl3, rpl4, rpl6, rps10, rps16, strap, xpo5, xrn1,
xrn2

Genes annotated directly: enables, IEA (208):
agnA, agnB, agnC, agnD, agnE, agnF, atxn2, cwc2, dcp2, DDB_G0267794, DDB_G0267872, DDB_G0268186, DDB_G0268266, DDB_G0268988, DDB_G0269286, DDB_G0269426, DDB_G0269640, DDB_G0269676, DDB_G0269926, DDB_G0270156, DDB_G0270436, DDB_G0270450, DDB_G0270634, DDB_G0270734, DDB_G0270910,
DDB_G0271014, DDB_G0271370, DDB_G0271378, DDB_G0271732, DDB_G0271796, DDB_G0271910, DDB_G0273135, DDB_G0273137, DDB_G0273617, DDB_G0273625, DDB_G0274405, DDB_G0274523, DDB_G0274995, DDB_G0275005, DDB_G0275365, DDB_G0275409, DDB_G0275459, DDB_G0275611, DDB_G0275633, DDB_G0275735, DDB_G0275919, DDB_G0275971, DDB_G0276005, DDB_G0276449, DDB_G0276725,
DDB_G0277065, DDB_G0277211, DDB_G0277353, DDB_G0277359, DDB_G0277383, DDB_G0277479, DDB_G0277543, DDB_G0277705, DDB_G0277899, DDB_G0277957, DDB_G0278105, DDB_G0278249, DDB_G0278433, DDB_G0278479, DDB_G0278757, DDB_G0279155, DDB_G0279539, DDB_G0279557, DDB_G0280393, DDB_G0280463, DDB_G0280805, DDB_G0281097, DDB_G0281279, DDB_G0281619, DDB_G0281623,
DDB_G0281763, DDB_G0281979, DDB_G0282873, DDB_G0282961, DDB_G0283061, DDB_G0283159, DDB_G0283687, DDB_G0283733, DDB_G0284245, DDB_G0284321, DDB_G0284575, DDB_G0284841, DDB_G0285361, DDB_G0285363, DDB_G0285377, DDB_G0285403, DDB_G0285435, DDB_G0285499, DDB_G0285543, DDB_G0286199, DDB_G0286261, DDB_G0286297, DDB_G0286331, DDB_G0286567, DDB_G0286697,
DDB_G0286727, DDB_G0286969, DDB_G0287335, DDB_G0287979, DDB_G0288291, DDB_G0288469, DDB_G0288551, DDB_G0288609, DDB_G0288673, DDB_G0288821, DDB_G0289053, DDB_G0289097, DDB_G0289337, DDB_G0289941, DDB_G0289987, DDB_G0290307, DDB_G0290553, DDB_G0290649, DDB_G0291015, DDB_G0291059, DDB_G0291155, DDB_G0291386, DDB_G0291486, DDB_G0291820, DDB_G0291836,
DDB_G0291908, DDB_G0291926, DDB_G0291966, DDB_G0292108, DDB_G0292138, DDB_G0292234, DDB_G0292422, DDB_G0292458, DDB_G0292472, DDB_G0292698, DDB_G0292710, DDB_G0293090, DDB_G0293504, DDB_G0293614, DDB_G0293924, DDB_G0293956, DDB_G0294559, DDB_G0295715, DDB_G0295845, ddiA, DG1074, DG2033, drnA-1, drnA-2, drnB,
eIF1a, eIF2s1, eif3d, eIF3s10, eIF3s12, eIF3s4, eIF3s8, eIF3s9, eIF4e, eIF4e3, eIF4g, eif5a, helA, lsm2, mrd1, mrpl2, mrpl21, mrps19, mrps4, mtyrS, ncbp1, ncbp2, nip7, nol1, pabpc1A,
pabpc1B, pan3, papA, pheSB, pno1, pop4, prpf8, pufA, pus1, pus3, pus7, rbm8A, rnaseh2a, rpl26, rpl8, rps18, rps2, rps3, rps4, rps9, sf3a3, sf3b4, slbp, snd1, snrpb,
snrpB2, snrpD2, snrpE, srp68, tra2, u2af1, u2af2, yelA

Genes annotated directly: enables, IEA; IBA (36):
DDB_G0267796 DDB_G0269006 DDB_G0270384 DDB_G0275027 DDB_G0275885 DDB_G0276085 DDB_G0276255 DDB_G0276783 DDB_G0277217 DDB_G0277375 DDB_G0279639 DDB_G0279695 DDB_G0281687 DDB_G0281835 DDB_G0284241 DDB_G0284539 DDB_G0288133 DDB_G0289333 DDB_G0289547 DDB_G0289921 DDB_G0291310 DDB_G0293252 esf2 fbl rpl10a
rpl14 rpl19 rpl30 rpl7 rpl7a snrpD1 snrpD3 snrpF ssbA upf1 wdr75

Genes annotated directly: enables, IEA; ISS (13):
- lsm8 (LSM domain-containing protein)
- DDB_G0293070 (NACHT domain-containing protein)
- lsm4 (LSM domain-containing protein)
- lsm1 (LSM domain-containing protein)
- snrp70 (U1 small nuclear ribonucleoprotein 70 kDa protein)
- cstf2 (RNA recognition motif-containing protein RRM)
- pabpn1 (polyadenylate-binding protein 2)
- nola4 (DKCLD domain-containing protein)
- sf1 (CCHC-type zinc finger-containing protein)
- rps5 (40S ribosomal protein S5)
- DDB_G0278943 (adenosine deaminase acting on tRNA 1)
- nola2 (H/ACA RNP complex subunit 2)
- cpsf4 (CCCH-type zinc finger-containing protein)

Genes annotated directly: enables, ISS (15):
cstf1, cstf3, DDB_G0269816, DDB_G0278819, ddx17, fip1l1, nola3, rpl15-1, rpl15-2, rpl36, rps14, rps19, rps20, rps25, set1

Genes annotated directly: enables, IEA; ISS; IBA (4):
lsm6, cpsf2, nhp2l1, sf3a1

Further genes annotated to more specific terms (170):
DDB_G0278825, DDB_G0280251, DDB_G0272206, DDB_G0269762, nop14, DDB_G0273237, ddx1, DDB_G0276089, DDB_G0275509, mlysS, DDB_G0267596, sf3b1, srp9, DDB_G0279835, DDB_G0278273, arpG, DDB_G0274959, DDB_G0286469, DDB_G0272839, DDB_G0285875, DDB_G0293064, nol5a, DDB_G0285973, mileS, mrpl11,
DDB_G0287243, thoc2, mserS, DDB_G0272358, prpf39, DDB_G0273771, auh, srp14-1, DDB_G0289415, ppan, snrpA1, DDB_G0282783, utp20, prpf4, ddx3, utp13, ddx20, DDB_G0270344, DDB_G0293918, ddx6, mrpl6, rpl9, srp54, serS, DDB_G0271100,
DDB_G0281839, dhx33, imp3, rpl12, pheSA, DDB_G0269986, DDB_G0289461, rpl35, uap56, rplP0, eIF2s2, DDB_G0289235, DDB_G0269460, DDB_G0268236, DDB_G0269370, helC, emg1, DDB_G0273673, mgluS, imp4, DDB_G0290181, DDB_G0293328, tifA, eftud2, sid1,
helB2, DDB_G0292240, DDB_G0273165, DDB_G0271728, DDB_G0277239, snrpC, DDB_G0268718, erf1, capB, cpsf1, elp1, sepsecs, ddx41, mrps7, DDB_G0276713, pop5, nola1, DDB_G0269284, rpl5, DDB_G0268098, ctu1, DDB_G0267572, mrpl14, ctu2, eif2G,
DDB_G0274073, DDB_G0278143, DDB_G0292448, crop, utp6, utp23, ddx5, bxdc1, mrpl16, pcf11, xpot, DDB_G0270816, DDB_G0280487, DDB_G0293882, rps26, DDB_G0276091, aco1, utp15, DDB_G0289583, bysl, DDB_G0273907, slu7, DDB_G0292692, rpl23, srp72,
bxdc5, DDB_G0283529, srp19, rpl23a, DDB_G0281925, gemin5, spt5, DDB_G0271884, DDB_G0279209, DDB_G0292914, DDB_G0280119, metS, DDB_G0278895, DDB_G0273295, rpl24, DDB_G0293412, DDB_G0273027, DDB_G0278955, wdr3, DDB_G0274407, mettl1, cluA, ileS, mpheS, rpl13a,
DDB_G0272090, DDB_G0279323, DDB_G0288031, exosc10, DDB_G0276569, DDB_G0280655, DDB_G0277685, DDB_G0275089, DDB_G0292010, DDB_G0275469, sf3b3, lysS, comB, DDB_G0275859, cotA, cysS, srp14-2, DDB_G0267954, DDB_G0287315, DDB_G0289737

GO term: RNA binding
Binding to an RNA molecule or a portion thereof.
Identifier: GO:0003723
Parent terms: is a nucleic acid binding
Child terms with annotated genes: tRNA binding (32); RNA cap binding (11); G-quadruplex RNA binding (1); double-stranded RNA binding (9); single-stranded RNA binding (21); mRNA binding (125); 7S RNA binding (8); snRNA binding (23); rRNA binding (36); snoRNA binding (19); ribonuclease P RNA binding (3); pre-mRNA binding (13); regulatory RNA binding (7); telomerase RNA binding (2); histone pre-mRNA DCP binding (1)
